Xanthomonas oryzae pv. oryzae PXO99A: curated Gene Ontology annotations
Source: UniProt-GOA
Evidence codes: ISS sequence or structural similarity

DNA binding (molecular function, GO:0003677)
- clp (CRP-like protein Clp): enables, ISS

DNA-binding transcription factor activity (molecular function, GO:0003700)
- clp: enables, ISS

L-tryptophan 2,3-dioxygenase activity (molecular function, GO:0004833)
- kynA (Tryptophan 2,3-dioxygenase): enables, ISS

cyclic-di-GMP binding (molecular function, GO:0035438)
- clp: enables, ISS

heme binding (molecular function, GO:0020037)
- kynA: enables, ISS

protein dimerization activity (molecular function, GO:0046983)
- clp: enables, ISS

protein homodimerization activity (molecular function, GO:0042803)
- hemF (Oxygen-dependent coproporphyrinogen-III oxidase): enables, ISS

transaldolase activity (molecular function, GO:0004801)
- tal (Transaldolase): enables, ISS

extracellular region (cellular component, GO:0005576)
- pthXo1 (TAL effector protein PthXo1): located in, ISS

host cell nucleus (cellular component, GO:0042025)
- pthXo1: located in, ISS

regulation of DNA-templated transcription (biological process, GO:0006355)
- clp: involved in, ISS
